Avian infectious bronchitis virus (strain Beaudette CK): curated Gene Ontology annotations
Source: UniProt-GOA
Evidence codes: ISS sequence or structural similarity

host cell cytoplasm (cellular component, GO:0030430)
- rep (Replicase polyprotein 1ab): located in, ISS
- 1a (Replicase polyprotein 1a): located in, ISS

host cell endoplasmic reticulum (cellular component, GO:0044165)
- rep: located in, ISS
- 1a: located in, ISS

host cell endoplasmic reticulum membrane (cellular component, GO:0044167)
- rep: located in, ISS
- 1a: located in, ISS

ATP hydrolysis activity (molecular function, GO:0016887)
- rep: enables, ISS

cysteine-type deubiquitinase activity (molecular function, GO:0004843)
- rep: enables, ISS
- 1a: enables, ISS

methyltransferase cap1 activity (molecular function, GO:0004483)
- rep: enables, ISS
